Gene list: Top 500 up genes for SARS-CoV-2 infection in Mesocricetus auratus hamster blood Day 2 from GSE162208
Species: Homo sapiens
Database: Enrichr library COVID-19 Related Gene Sets 2021
Study: GSE162208
Set type: gene sets from coronavirus studies: infection signatures, host interactors and screen hits
Resource: https://maayanlab.cloud/covid19/

Genes (363):
ABR, ABTB2, ACER3, ACOD1, ACTA1, ACTG2, ADAM8, ADAP2, ADAR, AGRN, AICDA, AIRE, ALOX5, ANGPTL6, ANKFY1, ANKRD13A, AP1S3, AP3M2, APBA1, APOBEC1, APOL6, ARG1, ARID5B, ARPC5, ARRDC3,
ATF4, ATP6V0C, ATP6V0D2, AZI2, B2M, B4GALT5, BAK1, BFAR, BSDC1, BST1, BTBD10, BTBD17, BTNL2, C1GALT1C1, C5AR1, CACFD1, CARD14, CASP1, CASP7, CCDC77, CCL2, CCL4, CCL8, CCR1, CCR5,
CCRL2, CD177, CD274, CD46, CDA, CDKN1A, CDS1, CEACAM18, CEBPD, CEPT1, CHMP5, CHRDL2, CHST12, CLEC4E, CLEC7A, CMPK2, COA7, CPNE3, CREBRF, CRIPT, CSGALNACT1, CSRNP1, CSTB, CTSF, CTSH,
CXCR2, CYP39A1, DAP, DCDC2B, DCK, DDX60, DGKH, DHRS9, DHX58, DOK3, DRAM2, DTX3L, EBI3, EIF2AK2, EMC9, EPB42, EPSTI1, ESRP1, ETNK1, EVI2A, F2RL2, FAM177A1, FAM241A, FAS, FBXO30,
FBXO39, FCER1G, FFAR2, FIG4, FILIP1, FOCAD, FPR1, FPR2, FZR1, G6PD, GAB2, GABARAP, GBP2, GBP5, GBP7, GDA, GLRX, GMEB2, GNA13, GNG10, GRAMD2A, GRHL1, GRINA, GRIPAP1, GSDMD,
GTPBP2, H2BC18, HCST, HELZ2, HERC6, HK3, HLX, HMGB2, HMGCR, HMGN2, HSH2D, IBSP, IFI35, IFI44, IFIT2, IL10RA, IL15RA, IL1RN, IL2RG, ING2, INPP1, IQGAP2, IRF2, IRF7, IRF9,
ISG15, ISG20, KCNN3, KEAP1, KIF19, LAG3, LAMP2, LCP2, LGALS8, LGALS9, LMNB1, LNPEP, LPIN2, LRG1, LRRC1, LSP1, LST1, LTA4H, MAFK, MAPK13, MAPK3, MAX, MBD2, MCL1, METTL9,
MICU2, MIEF1, MIER3, MINDY2, MITD1, MKLN1, MLKL, MMP25, MOCOS, MORC3, MRPL3, MVD, MX1, MX2, MXD1, MYD88, MYOF, N4BP1, NAMPT, NCEH1, NCF2, NDC80, NEK2, NEU2, NFE2,
NFIL3, NGDN, NLRC4, NLRC5, NMI, NOD1, NOD2, NPR2, NPRL3, NT5C3A, OAS2, OGFR, ORC4, OSBPL1A, OSBPL9, OTUD5, P2RY13, PAQR5, PARP10, PARP12, PARP3, PARP9, PATL2, PCGF5, PFKFB3,
PFKFB4, PGGHG, PGK1, PGLYRP4, PHOSPHO1, PHRF1, PIAS1, PIK3AP1, PLEKHN1, PML, PMM2, PRKAA1, PRKAB1, PRR13, PRR14, PSMB8, PSMB9, PSME1, PTBP3, PURB, PWWP2B, RAB20, RAB8A, RANBP10, RASGEF1B,
RBM43, RHBDF2, RIGI, RIN2, RIT1, RNASE6, RNASEL, RNF114, RNF125, RNF19B, RNF31, RSAD2, RUFY4, S100A8, SAMSN1, SAMTOR, SAP30, SAT1, SELL, SEMA4D, SFXN5, SIGLEC1, SLAMF9, SLC15A3, SLC28A3,
SLC2A3, SLC2A6, SLC31A2, SLC35A5, SLC35E1, SLC6A9, SLX1A, SMCHD1, SOCS1, SOCS3, SOD2, SPPL2A, SRC, STAT1, STAT2, STEAP4, STK39, STOML1, TACC3, TAP1, TAP2, TAPBP, TBK1, TCIRG1, TDRD7,
TFRC, THEMIS2, TIPARP, TLDC2, TLR1, TLR6, TMCC2, TMEM140, TMEM156, TMEM234, TMEM8B, TMIGD3, TNFAIP3, TNFRSF14, TNFSF10, TNFSF13B, TOP1, TOR1AIP1, TOR1B, TP53INP1, TREX1, TRIM15, TRIM21, TRIM25, TRIM26,
TRIM56, TRIM58, TRIM59, TRPM2, TSSK3, TTC21A, TTC39B, TTYH2, TYROBP, UBA7, UBAP1, UBE2B, UBE2D3, UBE2L6, UBE2V1, UGCG, UNC119, UNC5A, UNC93B1, UROS, USP25, VCPIP1, VLDLR, VMP1, WBP2,
WDR35, WIPI1, WSB1, XDH, XPO7, ZBP1, ZBTB22, ZC3H12C, ZC3HAV1, ZCCHC12, ZCCHC2, ZFAND5, ZNFX1
